# PMC2688657__F5

Organism: Homo sapiens
Source: Harmonizome dataset PFOCR Pathway Figure Associations 2024
Set type: pathway
Association: protein-pathway associations extracted from figures in published literature
Measurement: association by literature curation

Growth signal pathway (Pathway Figure Optical Character Recognition, )

Genes (13):
EGF, EGFR, ELK1, FYN, GRB2, JUN, MAX, MAZ, MKKS, MYC, RASSF2, SRF, TGFA

Study: PMC2688657
Link: https://pfocr.wikipathways.org/figures/PMC2688657__F5.html
